hypoxanthine catabolic process
Macaca mulatta, Gene Ontology annotations

The chemical reactions and pathways resulting in the breakdown of hypoxanthine, 6-hydroxy purine, an intermediate in the degradation of adenylate. Its ribonucleoside is known as inosine and its ribonucleotide as inosinate.

Identifier: GO:0009114
Synonyms: hypoxanthine breakdown; hypoxanthine catabolism; hypoxanthine degradation
Parent terms: is a purine nucleobase catabolic process; is a hypoxanthine metabolic process
Aspect: biological process
Evidence codes: IEA electronic annotation

Genes annotated directly (1):
- XDH (xanthine dehydrogenase): involved in, IEA
